ASTN1 (Homo sapiens): relations recorded in curated interaction databases

ASTN1 interacts with DDIT4L (IntAct) [PMID 32296183]; DSCAM (IntAct) [PMID 35914814]; HSPA9 (IntAct/BioGRID) [PMID 30021884]; KEAP1 (IntAct/BioGRID) [PMID 31169361]; LAMP1 (IntAct/BioGRID) [PMID 29568061]; NFE2L2 (IntAct) [PMID 31169361].